# Cytokine Receptor Binding (GO:0005126)

Organism: Homo sapiens
Source: Enrichr library GO Molecular Function 2026
Set type: genes annotated to a Gene Ontology molecular function
Resource: http://www.geneontology.org/

Genes (115):
ADAM17, ADAM8, AMH, CCL19, CCL2, CCL21, CCL25, CCL5, CCRL2, CD300LF, CISH, CLCF1, CNTF, CRLF1, CSF1, CSF2, CSF3, CSH1, CSH2, CSHL1, CTF1, CXCL12, DDT, DNAJA3, EBI3,
EPO, ERAP1, FADD, FKBP1A, GH1, GH2, IFNA14, IFNA21, IFNA5, IFNA8, IFNB1, IFNG, IFNL1, IFNW1, IL10, IL11, IL12A, IL12B, IL12RB1, IL13, IL18, IL1B, IL1RN, IL2, IL20,
IL21, IL22, IL23A, IL23R, IL25, IL27, IL3, IL31, IL34, IL36A, IL36B, IL36RN, IL37, IL4, IL5, IL6, IL6R, IL6ST, IL7, IL9, INHBC, JAK1, JAK2, JAK3, KITLG,
LIF, LIFR, MIF, OSM, OSMR, PGF, PIBF1, PRL, PXDN, PYCARD, RHEX, S100A14, SDCBP, SH2B3, SMAD2, SMAD3, SMURF1, SOCS1, SOCS2, SOCS3, SPRED1, SPRED2, SYK, TGFB2, TGFBR3,
TGFBRAP1, TIMM50, TLR5, TLR9, TNFSF18, TNFSF4, TNFSF9, TRIP6, TSLP, TYK2, USP15, VEGFA, VEGFB, VEGFD, XCL1
